Organism: Homo sapiens
Source: Harmonizome dataset COMPARTMENTS Text-mining Protein Localization Evidence Scores
Set type: cellular component
Association: protein-cellular component associations from automated text-mining of biomedical literature
Measurement: association by text-mining

Genes (61):
- MLST8 (MTOR associated protein MLST8)
- ALG11 (ALG11 alpha-1,2-mannosyltransferase)
- IRX5 (iroquois homeobox 5)
- MYB (MYB proto-oncogene, transcription factor)
- MANBA (mannosidase beta)
- AGPS (alkylglycerone phosphate synthase)
- NDST1 (N-deacetylase and N-sulfotransferase 1)
- IRX6 (iroquois homeobox 6)
- IRX1 (iroquois homeobox 1)
- ZNF318 (zinc finger protein 318)
- POU3F3 (POU class 3 homeobox 3)
- IRX3 (iroquois homeobox 3)
- SKAP2 (src kinase associated phosphoprotein 2)
- BDKRB2 (bradykinin receptor B2)
- SND1 (staphylococcal nuclease and tudor domain containing 1)
- POU3F2 (POU class 3 homeobox 2)
- CFHR1 (complement factor H related 1)
- UAP1 (UDP-N-acetylglucosamine pyrophosphorylase 1)
- MGAT4C (MGAT4 family member C)
- PANX3 (pannexin 3)
- LSM4 (LSM4 homolog, U6 small nuclear RNA and mRNA degradation associated)
- PANX2 (pannexin 2)
- GYG1 (glycogenin 1)
- NMD3 (NMD3 ribosome export adaptor)
- MASP2 (MBL associated serine protease 2)
- MEOX2 (mesenchyme homeobox 2)
- TGM1 (transglutaminase 1)
- PAOX (polyamine oxidase)
- GUSB (glucuronidase beta)
- KIF15 (kinesin family member 15)
- BIK (BCL2 interacting killer)
- NFYB (nuclear transcription factor Y subunit beta)
- ARAF (A-Raf proto-oncogene, serine/threonine kinase)
- KIFC1 (kinesin family member C1)
- GALP (galanin like peptide)
- CWC15 (CWC15 spliceosome associated protein)
- ETFA (electron transfer flavoprotein subunit alpha)
- TUB (TUB bipartite transcription factor)
- PRSS1 (serine protease 1)
- UGP2 (UDP-glucose pyrophosphorylase 2)
- JMJD6 (jumonji domain containing 6, arginine demethylase and lysine hydroxylase)
- PANX1 (pannexin 1)
- EXOC7 (exocyst complex component 7)
- DECR1 (2,4-dienoyl-CoA reductase 1)
- GLB1 (galactosidase beta 1)
- TPX2 (TPX2 microtubule nucleation factor)
- CDIPT (CDP-diacylglycerol--inositol 3-phosphatidyltransferase)
- ISL1 (ISL LIM homeobox 1)
- CARD17P (caspase recruitment domain family member 17, pseudogene)
- FLNC (filamin C)
- PCK1 (phosphoenolpyruvate carboxykinase 1)
- PCK2 (phosphoenolpyruvate carboxykinase 2, mitochondrial)
- COMT (catechol-O-methyltransferase)
- MAP4 (microtubule associated protein 4)
- SPG7 (SPG7 matrix AAA peptidase subunit, paraplegin)
- LYZ (lysozyme)
- MT-ATP8 (mitochondrially encoded ATP synthase 8)
- MNX1 (motor neuron and pancreas homeobox 1)
- DNTT (DNA nucleotidylexotransferase)
- PI3 (peptidase inhibitor 3)
- MATK (megakaryocyte-associated tyrosine kinase)

Set: secondary cell wall
A plant cell wall that is no longer able to expand and so does not permit growth. Secondary cell walls contain less pectin that primary cell walls. The secondary cell is mostly composed of cellulose and is strengthened with lignin. (Gene Ontology, GO_0009531)
